# malate-aspartate shuttle

Organism: Homo sapiens
Source: Gene Ontology annotations
Aspect: biological process
Evidence codes: IBA biological aspect of ancestor; IDA direct assay; IEA electronic annotation; IGI genetic interaction; IMP mutant phenotype; TAS traceable author statement

The process of transferring reducing equivalents from NADH in the cytosol to the mitochondria via malate. Cytosolic aspartate aminotransferase converts aspartate to oxaloacetate, and cytosolic malate dehydrogenase uses NADH to convert oxaloacetate to malate in the cytosol; the malate-alpha-ketoglutarate carrier then transports the malate into the mitochondria where mitochondrial malate dehydrogenase uses NAD to convert malate back to oxaloacetate; the electrons on the reduced NADH are then available for use in the electron transport chain; mitochondrial aspartate aminotransferase converts oxaloacetate to aspartate, and the glutamate-aspartate carrier transports the aspartate back to the cytosol to complete the cycle.

Genes annotated directly (9):
- GOT1 (glutamic-oxaloacetic transaminase 1): involved in, IMP PMID:37647199; IEA
- GOT2 (glutamic-oxaloacetic transaminase 2): involved in, IMP PMID:37647199; IEA
- MDH1 (malate dehydrogenase 1): involved in, IMP PMID:37647199; TAS; IBA; IEA
- MDH2 (malate dehydrogenase 2): involved in, IMP PMID:37647199; TAS; IEA
- SLC25A11 (solute carrier family 25 member 11): involved in, IMP PMID:37647199; IEA
- SLC25A12 (solute carrier family 25 member 12): involved in, IDA PMID:11566871; IGI with SLC25A13 PMID:37647199; IBA; IEA
- SLC25A13 (solute carrier family 25 member 13): involved in, IDA PMID:11566871; IGI with SLC25A12 PMID:37647199; IBA
- SLC25A18 (solute carrier family 25 member 18): involved in, TAS; IBA
- SLC25A22 (solute carrier family 25 member 22): involved in, TAS; IBA

Identifier: GO:0043490
Synonyms: malate aspartate shuttle; malate/aspartate shuttle; malate:aspartate shuttle
Parent terms: is a NAD+ metabolic process
